# movement in host environment

Organism: Homo sapiens
Source: Harmonizome dataset GO Biological Process Annotations 2015
Set type: biological process

The directed movement of an organism or motile cell on, within or near its host organism. The host is defined as the larger of the organisms involved in a symbiotic interaction. (Gene Ontology, GO_0052126)

Genes (49):
- ACE2 (angiotensin converting enzyme 2)
- ANPEP (alanyl aminopeptidase, membrane)
- AXL (AXL receptor tyrosine kinase)
- CCR5 (C-C motif chemokine receptor 5)
- CD4 (CD4 molecule)
- CD55 (CD55 molecule (Cromer blood group))
- CD81 (CD81 molecule)
- CLEC4M (C-type lectin domain family 4 member M)
- CLEC5A (C-type lectin domain containing 5A)
- CXADR (CXADR cell adhesion molecule)
- CXCR4 (C-X-C motif chemokine receptor 4)
- DAG1 (dystroglycan 1)
- DPP4 (dipeptidyl peptidase 4)
- DYNLT1 (dynein light chain Tctex-type 1)
- EPS15 (epidermal growth factor receptor pathway substrate 15)
- GAS6 (growth arrest specific 6)
- GRK2 (G protein-coupled receptor kinase 2)
- GYPA (glycophorin A (MNS blood group))
- HAVCR1 (hepatitis A virus cellular receptor 1)
- HYAL2 (hyaluronidase 2)
- ICAM1 (intercellular adhesion molecule 1)
- ITCH (itchy E3 ubiquitin protein ligase)
- ITGA2 (integrin subunit alpha 2)
- ITGAV (integrin subunit alpha V)
- ITGB1 (integrin subunit beta 1)
- ITGB3 (integrin subunit beta 3)
- ITGB6 (integrin subunit beta 6)
- ITGB7 (integrin subunit beta 7)
- KPNA3 (karyopherin subunit alpha 3)
- NECTIN1 (nectin cell adhesion molecule 1)
- NPC1 (NPC intracellular cholesterol transporter 1)
- NUP153 (nucleoporin 153)
- PPIA (peptidylprolyl isomerase A)
- PVR (PVR cell adhesion molecule)
- SERPINB3 (serpin family B member 3)
- SIVA1 (SIVA1 apoptosis inducing factor)
- SLC1A5 (solute carrier family 1 member 5)
- SLC20A2 (solute carrier family 20 member 2)
- SLC52A1 (solute carrier family 52 member 1)
- SLC52A2 (solute carrier family 52 member 2)
- TNFRSF14 (TNF receptor superfamily member 14)
- UVRAG (UV radiation resistance associated)
- VAMP8 (vesicle associated membrane protein 8)
- VPS16 (VPS16 core subunit of CORVET and HOPS complexes)
- VPS18 (VPS18 core subunit of CORVET and HOPS complexes)
- WWP1 (WW domain containing E3 ubiquitin protein ligase 1)
- WWP2 (WW domain containing E3 ubiquitin protein ligase 2)
- XPR1 (xenotropic and polytropic retrovirus receptor 1)
- ZNF639 (zinc finger protein 639)

Link: http://amigo.geneontology.org/amigo/term/GO:0052126
